Gene set: BL7535 (NOTCH1)
Species: Homo sapiens
Database: Harmonizome dataset NURSA Protein Complexes
Set type: protein complex
Association: protein-protein complex associations by identification of protein in complex recovered using IP-MS
Measurement: protein complex by immuno-precipitation followed by mass spectrometry

Genes (241):
LYZ, HSPA2, DNM3, NDRG1, PHGDH, DHX9, YWHAZ, DDX19A, DDX5, TLN1, AHNAK, CTNND1, EIF4A2, U2AF1, SBSN, HELLS, KIF23, TUBB, NOTCH1, SMC2, GCN1, MSH6, DDX17, EIF4G1, SEPTIN9,
TRRAP, CNOT1, PDXDC1, PUF60, TOP2B, TFG, FASN, SMARCC2, AIP, TUBA3E, NUCLEOLIN, KNSTRN, CEP170, PSMC6, DDX46, DDX39A, PRPF3, RAD50, TOP2A, DNAJA1, NCOA6, CCT4, DDX21, WRNIP1, ERBIN,
RPA1, GATAD2B, RPL13, HMBOX1, MYH9, TUBB4B, RANGAP1, BABAM1, CNOT7, CDC5L, OTUD4, SRRM2, NCAPH, NCOA3, SP1, PATL1, EEF1A1, HSPA5, PCMTD1, C4B, SMC3, PARP1, DDB1, KIF11, DMXL2,
DYNLL2, NELFB, PPP1R13B, RBBP5, ZC3H7A, XRCC6, ANXA7, ACTA1, CSE1L, TRIM21, RASSF8, SLTM, DSP, PSME3, HMMR, BDP1, HSPA6, DIAPH3, CCT8, PCBP3, NIBAN2, DMAP1, MORF4L1, MAML1, DIAPH1,
HDAC1, SART3, CCT2, ACTB, ACTG2, PRKDC, RFC4, NACC1, PRPF4, RUVBL1, RFC3, RACGAP1, KMT2C, EHMT1, CUTC, HSPB1, TUBB2A, RBPJ, RRN3, NAT10, CAND1, CLTC, XPO1, NUDC, DLST,
YWHAG, HSPA8, HSD17B4, TUBA1C, ZHX3, HSP90AA1, UBA52, CLASP1, CCT3, LDHA, COPA, POLR1A, CHD8, AHSA1, HSPA1L, CSTA, ACTG1, WIZ, CCT5, SMC1A, MTA2, MAP2K2, WTAP, KDM5A, ROGDI,
PSMC5, MAD1L1, RUVBL2, AFF4, RPA2, CLEC17A, CLASP2, LMNA, TUBB6, FEN1, CLTCL1, GAPDH, YWHAE, HSPA1B, MATR3, TARDBP, TOP1MT, RFC2, RIF1, ZHX2, RFC5, WIPI2, SIN3B, ANLN, SF3B3,
HNRNPM, EHMT2, PTBP1, PHF12, NUP153, DNM2, CAMSAP1, RPL7, TOP1, DDX3X, EP400, PPP1CA, SMC4, TP53BP2, SHTN1, UEVLD, SNRNP200, MYH11, API5, DCD, PCMT1, HNRNPU, HSPD1, IQGAP1, PPP1CB,
RBMX, PCBP1, HCFC1, CCAR2, TRIP13, RANBP2, RPS27A, CKAP5, HSP90AB1, FLNA, EIF4A3, ATG3, SACK1D, RPL7A, PCBP2, FLNB, TRIM28, PCMTD2, NUMA1, NONO, PAXIP1, USP17L2, ANXA2, GATAD1, MDC1,
NOP56, ARID4B, ACTC1, GTF2I, WDR5, PARD3, HNRNPK, CUX1, RPLP0, BABAM2, KPNB1, INTS1, EEF1A2, ABRAXAS2, ZHX1, EMSY
